# POU3F3 (POU class 3 homeobox 3)

Organism: Homo sapiens
Source: ChEA3 tissue library, innate immunity
Content: genes co-expressed with the factor in samples of this tissue

Co-expressed genes (300):
CRMP1, VANGL2, ZIC1, FEZ1, MEX3A, FAM171A1, RAB6B, DCLK2, SLAIN1, TUBB2B, EFNB3, SALL2, FGF11, PAX3, SYT11, IRX2, NDRG4, PAM, DPYSL5, CTNND2, CDH2, MAP6, DPYSL4, ARHGEF25, KCNQ2,
RCOR2, SEMA6A, TCAF1, CACHD1, SCHIP1, POU3F2, ZIC4, PTPRD, PFN2, CLIP3, TMEM132C, GPM6B, MN1, APLP1, DDAH1, JAM2, IGDCC4, ZNF423, DAB2IP, RFX4, AUTS2, MORN4, ST8SIA2, MAPK10, ZNF536,
NMNAT2, SV2A, NPAS3, NYAP1, JPH4, EN1, SNAP91, DZIP1, PCDHGB6, MAP9, CACNG4, CRB2, DPP10, KIF5A, RBFOX2, GRIK5, SDK1, GRIA1, AGAP1, NSG2, HTATSF1, NUDT11, FNBP1L, LYPD1, ABI2,
SGCB, ZIC2, PRR36, KIF3C, PPFIA2, SLC35F1, KIAA0408, RGMB, PDZRN3, WNT3, NCAN, NOVA2, ELMOD1, GOLGA2P10, NAP1L3, SEPTIN3, B4GALNT4, ZNF853, SOX9, KIAA1549L, CASTOR3P, STOX2, SOX1, SOX11, CORO2B,
ARHGAP21, FMN2, TFAP2B, SOBP, NOVA1, SORBS1, GPM6A, DPYSL3, NREP, PGAP4, MAGED4B, GNAO1, CNN3, MAGI1, SOX2, KIF21A, ANK2, ADGRB2, SBK1, RCN2, DBN1, MYH10, PHF21B, CD24, BOC,
KIF1A, DLG5, KAZN, MCF2L, RND2, IRX1, FIBIN, ADCYAP1, PCDHB2, ADGRB3, NCAM2, RUNX1T1, MLLT11, PNMA8A, SIX2, LMTK3, ENO2, POU3F4, SYT13, CPE, TRIM9, LDB2, IL17RD, NRCAM, DCLK1,
ST8SIA1, ADGRL2, ROBO1, SMARCA1, PJA1, LMX1B, TAGLN3, MID1, SNCAIP, PNMA2, NLGN4X, EBF2, TMEM35A, ATCAY, SGCE, LRP4, MPP2, PIP4K2B, LRRN1, KLHDC8A, KIF3A, CASK, CALB2, USP22, CXADR,
NKAIN1, CPLX2, DNER, GNG2, ARK2C, GPR161, KIF5C, KIAA1549, KIF26B, L1CAM, RP3-403A15.5, TTC3, DAB1, SERTAD4, STMN3, ABCA3, GRIA4, MEGF10, CCDC184, BRSK2, RBFOX1, B4GAT1, PPP2R2B, ZNF532, MAGED4,
GOLGA2P7, DLG3, PDZD4, NTM, ELAVL2, NEO1, CBX1, CRISPLD1, PDE9A, DCX, RGS8, DENND2A, NLGN3, ATP1A3, CHL1, SHC3, B3GALNT1, HMGN1, WNT7A, TUB, DACH1, STMN4, EFNB2, STMN2, CADM4,
MTURN, BCHE, GRIA3, EPB41L4B, LRRC4B, ZIC3, UBE2QL1, CTNNA2, GDPD2, PALM, TUSC3, PTN, SPTBN1, BCL9, SCN3B, PSD2, MAGEF1, RP11-382A20.3, TMEM178B, PTPRF, MAP2, NOL4, ID4, PAK3, REEP1,
HSDL1, GPRASP2, SRGAP3, POU4F1, ROBO2, GYG2, CADPS, CADM3, GPRASP1, PKIA, MAPT, NADK2, KLC1, NDFIP1, FRRS1L, FAM171B, DISP3, ADCY1, RCN1, GPC2, NR2F2, ZNF521, NHLH2, EBF3, BEX1,
PCDH10, ZNF711, APBA2, TENM2, TRIB2, WASF3, SYT1, LRATD1, LRRC7, MBOAT2, NRXN2, NFIA, MAST1, PLXNA2, NINL, CBY1, SLC17A6, FZD3, TRIM67, SCD5, MYEF2, MEGF8, RNF182, GRIA2, DLG2
